Organism: Homo sapiens
Source: Harmonizome dataset HMDB Metabolites of Enzymes
Set type: metabolite
Association: protein-metabolite associations by manual literature curation
Measurement: association by literature curation

Genes (34):
- CETP (cholesteryl ester transfer protein)
- LIPA (lipase A, lysosomal acid type)
- APOE (apolipoprotein E)
- P4HB (prolyl 4-hydroxylase subunit beta)
- MOGAT2 (monoacylglycerol O-acyltransferase 2)
- APOC3 (apolipoprotein C3)
- DGAT2 (diacylglycerol O-acyltransferase 2)
- CPT1A (carnitine palmitoyltransferase 1A)
- PNPLA3 (patatin like domain 3, 1-acylglycerol-3-phosphate O-acyltransferase)
- PNLIPRP1 (pancreatic lipase related protein 1)
- LIPG (lipase G, endothelial type)
- MOGAT1 (monoacylglycerol O-acyltransferase 1)
- LPL (lipoprotein lipase)
- APOA5 (apolipoprotein A5)
- MTTP (microsomal triglyceride transfer protein)
- MOGAT3 (monoacylglycerol O-acyltransferase 3)
- PNLIPRP2 (pancreatic lipase related protein 2 (gene/pseudogene))
- APOA4 (apolipoprotein A4)
- CD36 (CD36 molecule (CD36 blood group))
- MGLL (monoglyceride lipase)
- LIPF (lipase F, gastric type)
- PNPLA4 (patatin like domain 4, phospholipase and triacylglycerol lipase)
- LIPE (lipase E, hormone sensitive type)
- DGAT1 (diacylglycerol O-acyltransferase 1)
- SLC27A1 (solute carrier family 27 member 1)
- PLB1 (phospholipase B1)
- CPT1B (carnitine palmitoyltransferase 1B)
- CES1 (carboxylesterase 1)
- PNLIP (pancreatic lipase)
- APOB (apolipoprotein B)
- LIPC (lipase C, hepatic type)
- CEL (carboxyl ester lipase)
- CPT2 (carnitine palmitoyltransferase 2)
- APOA1 (apolipoprotein A1)

Set: TG(24:1(15Z)/16:1(9Z)/20:3n6)
Link: http://www.hmdb.ca/metabolites/HMDB52049
